# hsa-miR-4318

Organism: Homo sapiens
Source: Harmonizome dataset TargetScan Predicted Conserved microRNA Targets
Set type: microRNA
Association: target gene-microRNA associations predicted using conserved miRNA seed sequences
Measurement: association by computational motif search

Genes (211):
DCUN1D5, UBE2V1, EPCAM, PCDH9, CCNG1, PEDS1-UBE2V1, STARD13, TRIM2, SYT1, MUC21, NRG1, ZNF207, GALK2, GSK3A, MYLK, REEP3, PAMR1, CNTFR, RAP1B, TGFBR3, MYT1, MN1, IDH1, SORT1, NRN1,
BCDIN3D, GRIN3A, ODAD3, SNRNP25, KCNA3, DPYSL5, RBMS3, RUNX1, RPL15, TRIM67, BCL7B, PDK2, SRSF10, FAM120A, VCP, DCUN1D4, EPB41, THAP2, PAK5, CEP41, BICDL1, NRXN1, DCX, ZFP36L1, SMOC1,
MEGF9, FOXA1, BCL11A, H3-3B, SCN2A, SIRAL2, HNRNPA3, CRMP1, SERP1, VEZF1, WDFY3, BDH2, NAA15, RNMT, CPEB2, NLGN4X, NEXMIF, PPFIA1, ENO2, KPNA1, KLHDC10, CDK16, ZNF609, TRIM9, BACE1,
GOT2, GOLGA1, USP2, ARFGAP3, EIF5B, NPTX1, NR3C1, TENT5B, FIGNL2, SCN3A, PISD, DUSP7, PCBP2, XPO5, CCER1, SMG1, SLC16A2, ZNF24, SLC39A14, EFNB2, RALGAPB, SBK1, CCDC85C, SETBP1, ARHGEF7,
YWHAZ, ORC6, FAM120C, HRAS, TMOD1, LPP, PRKAR2B, PPM1H, R3HDM2, BAG6, OSBPL6, MAP4K4, ELF2, RECK, RAD51D, ST8SIA3, HEG1, PPM1D, SEC62, SMAD2, STAG3L4, PURB, MAF, JAKMIP3, PAM,
LRP1, STK35, GMEB2, BAZ2B, RTN4, ZNF652, FOXP2, SYT6, APC, EDC3, NCSTN, ADCY6, BCL2L2, CDC42BPA, MBNL3, CUEDC2, DNAAF9, DDHD1, PIN1, SPRY3, FOXN3, REEP1, ESR1, RGS3, RANBP10,
ADCY2, ZNF275, AP3M1, JMY, PPFIBP2, FBXW7, HPN, FOXP1, FLI1, DLGAP3, HAP1, GREM1, CUEDC1, LFNG, SLC38A1, ZFP36L2, POU2AF1, SSR3, DDN, FLVCR1, CANX, STX17, RBFOX2, OLA1, ERO1B,
CAMTA1, SV2B, TGIF2, MAP2, RHO, TFRC, IL17RD, PTPRQ, STXBP5L, ERLIN1, ASXL1, DACH1, SCN9A, TENT4B, PAX7, NLN, RBSN, PHETA1, IGF2BP1, TANC2, KCNA1, IRGQ, ARL4C, NF1, BNC2,
CNOT6L, ZNF148, INO80D, BEND4, SEPTIN11, ZKSCAN2, DCTN5, TNRC6B, GATC, SDK1, RIMBP2

Link: http://www.targetscan.org/cgi-bin/targetscan/vert_70/targetscan.cgi?mirg=hsa-miR-4318
